Organism: Homo sapiens
Source: Harmonizome dataset DISEASES Text-mining Gene-Disease Association Evidence Scores
Set type: disease
Association: gene-disease associations from automated text-mining of biomedical literature
Measurement: association by text-mining

Genes (37):
- F8 (coagulation factor VIII)
- F9 (coagulation factor IX)
- F11 (coagulation factor XI)
- F3 (coagulation factor III, tissue factor)
- F7 (coagulation factor VII)
- F2 (coagulation factor II, thrombin)
- F12 (coagulation factor XII)
- VWF (von Willebrand factor)
- CDCA3 (cell division cycle associated 3)
- F5 (coagulation factor V)
- CD4 (CD4 molecule)
- NCR2 (natural cytotoxicity triggering receptor 2)
- CPB2 (carboxypeptidase B2)
- ITSN2 (intersectin 2)
- GP1BA (glycoprotein Ib platelet subunit alpha)
- IGLV5-48 (immunoglobulin lambda variable 5-48 (non-functional))
- ERVW-1 (endogenous retrovirus group W member 1, envelope)
- SERPINC1 (serpin family C member 1)
- TCF3 (transcription factor 3)
- SRRM1 (serine and arginine repetitive matrix 1)
- COX5A (cytochrome c oxidase subunit 5A)
- TMEM51 (transmembrane protein 51)
- SEMG1 (semenogelin 1)
- FYB1 (FYN binding protein 1)
- OAT (ornithine aminotransferase)
- TAT (tyrosine aminotransferase)
- KNG1 (kininogen 1)
- TFPI (tissue factor pathway inhibitor)
- GNB1 (G protein subunit beta 1)
- PLAT (plasminogen activator, tissue type)
- CD79A (CD79a molecule)
- AGL (amylo-alpha-1,6-glucosidase and 4-alpha-glucanotransferase)
- ITGB3 (integrin subunit beta 3)
- CPN1 (carboxypeptidase N subunit 1)
- KLKB1 (kallikrein B1)
- CLEC3A (C-type lectin domain family 3 member A)
- CLEC2B (C-type lectin domain family 2 member B)

Gene set: factor xi deficiency
OMIM mapping confirmed by DO. [SN]. (Human Disease Ontology, DOID_2229)
